Organism: Rattus norvegicus
Source: Rat Genome Database disease ontology annotations
Evidence codes: ISO sequence orthology

Genes annotated directly (23):
- Tlr9 (toll-like receptor 9): ISO PMID:17686871
- Ccl20 (C-C motif chemokine ligand 20): ISO PMID:15287366
- Stat4 (signal transducer and activator of transcription 4): susceptibility, ISO PMID:17266445
- Tlr4 (toll-like receptor 4): ISO PMID:17667620; ISO PMID:17686871
- Tlr2 (toll-like receptor 2): ISO PMID:17686871
- Ifnb1 (interferon beta 1): treatment, ISO PMID:15670795
- Atm (ATM serine/threonine kinase): ameliorates, ISO PMID:24370835
- Cd274 (CD274 molecule): ISO PMID:16253242
- Kdr (kinase insert domain receptor): ISO PMID:16951377 | treatment, ISO PMID:16951377
- Ifng (interferon gamma): ISO PMID:12162877
- Ccr6 (C-C motif chemokine receptor 6): ISO PMID:15287366
- Ccl2 (C-C motif chemokine ligand 2): severity, ISO PMID:16997857
- Cxcr3 (C-X-C motif chemokine receptor 3): ISO PMID:18798077
- Apoe (apolipoprotein E): treatment, ISO PMID:18515564
- Il21 (interleukin 21): treatment, ISO PMID:21204603; ISO PMID:29370719
- Tnf (tumor necrosis factor): ISO PMID:10624423; ISO PMID:12162877
- Il1rn (interleukin 1 receptor antagonist): treatment, ISO PMID:15258192
- Il1b (interleukin 1 beta): ISO PMID:10624423
- Il10 (interleukin 10): treatment, ISO PMID:22467659
- Il23a (interleukin 23 subunit alpha): ISO PMID:12162874
- Rnasel (ribonuclease L): treatment, ISO PMID:15670795
- Eif2ak2 (eukaryotic translation initiation factor 2-alpha kinase 2): treatment, ISO PMID:15670795
- Ccr5 (C-C motif chemokine receptor 5): ISO PMID:16476970; ISO PMID:18798077

Disease: herpes simplex virus keratitis
A keratitis that has material basis in herpes simplex type infection.
Identifier: DOID:0080158
Synonyms: herpes simplex keratitides; Herpes Simplex Keratitis; Keratitis, Herpetic; ocular herpes simplex
Parent terms: is a keratitis; is a herpes simplex; is a Viral Eye Infections
